Organism: Danio rerio
Source: Gene Ontology annotations
Aspect: molecular function
Evidence codes: IDA direct assay; IEA electronic annotation; ISS sequence or structural similarity

Genes annotated directly (2):
- cyp26a1 (cytochrome P450 family 26 subfamily A member 1): enables, IDA PMID:8939936; IEA
- cyp26b1 (cytochrome P450 family 26 subfamily B member 1): enables, ISS

GO term: retinoic acid 4-hydroxylase activity
Catalysis of the conversion of retinoic acid to 4-hydroxy-retinoic acid.
Identifier: GO:0008401
Parent terms: is a monooxygenase activity; is a oxidoreductase activity, acting on paired donors, with incorporation or reduction of molecular oxygen
Child terms with annotated genes: all-trans retinoic acid 4-hydrolase activity (1)
